Organism: Homo sapiens
Source: Alliance of Genome Resources disease annotations
Evidence codes: IEA electronic annotation

Associated genes (6):
- HCN3 (hyperpolarization activated cyclic nucleotide gated potassium channel 3): marker via orthology, IEA based on Hcn3 (Rno)
- CD86 (CD86 molecule): marker via orthology, IEA based on Cd86 (Rno)
- HCN2 (hyperpolarization activated cyclic nucleotide gated potassium and sodium channel 2): marker via orthology, IEA based on Hcn2 (Rno)
- OPTN (optineurin): marker via orthology, IEA based on Optn (Rno)
- HCN1 (hyperpolarization activated cyclic nucleotide gated potassium channel 1): marker via orthology, IEA based on Hcn1 (Rno)
- S100B (S100 calcium binding protein B): marker via orthology, IEA based on S100b (Rno)

Further genes annotated to more specific terms (4):
DSPP, IFNG, IL1R1, TLR4

Disease: dental pulp disease
A tooth disease located in dental pulp.
Identifier: DOID:5330
Synonyms: dental pulp diseases; dental pulp disorder; disorder of pulp of tooth; pulp disorder
Parent terms: is a tooth disease; is a connective tissue disease
Child terms with annotated genes: pulpitis (3); dental pulp calcification (1)
